microRNA set: myoblast proliferation (GO:0051450)
Species: Homo sapiens
Database: miEAA, GO Annotations indirect mature

microRNAs (116):
- hsa-let-7e-5p
- hsa-let-7i-5p
- hsa-miR-1-3p
- hsa-miR-10a-3p
- hsa-miR-1184
- hsa-miR-1205
- hsa-miR-124-3p
- hsa-miR-1273h-5p
- hsa-miR-1277-5p
- hsa-miR-128-3p
- hsa-miR-129-5p
- hsa-miR-1304-3p
- hsa-miR-1305
- hsa-miR-130b-3p
- hsa-miR-130b-5p
- hsa-miR-133a-3p
- hsa-miR-149-3p
- hsa-miR-17-3p
- hsa-miR-18b-5p
- hsa-miR-190a-3p
- hsa-miR-190a-5p
- hsa-miR-190b-5p
- hsa-miR-193b-3p
- hsa-miR-199a-3p
- hsa-miR-211-3p
- hsa-miR-214-5p
- hsa-miR-223-5p
- hsa-miR-2277-3p
- hsa-miR-2278
- hsa-miR-24-3p
- hsa-miR-2467-3p
- hsa-miR-26a-5p
- hsa-miR-26b-5p
- hsa-miR-27a-3p
- hsa-miR-28-5p
- hsa-miR-297
- hsa-miR-299-3p
- hsa-miR-29a-3p
- hsa-miR-302a-5p
- hsa-miR-3065-5p
- hsa-miR-30b-3p
- hsa-miR-30c-1-3p
- hsa-miR-30c-2-3p
- hsa-miR-3122
- hsa-miR-3158-5p
- hsa-miR-3197
- hsa-miR-3678-3p
- hsa-miR-3689a-3p
- hsa-miR-3689b-3p
- hsa-miR-3689c
- hsa-miR-3689d
- hsa-miR-375-3p
- hsa-miR-377-5p
- hsa-miR-3913-5p
- hsa-miR-3917
- hsa-miR-3929
- hsa-miR-3976
- hsa-miR-421
- hsa-miR-4273
- hsa-miR-4284
- hsa-miR-4478
- hsa-miR-450a-1-3p
- hsa-miR-455-3p
- hsa-miR-4639-3p
- hsa-miR-4649-3p
- hsa-miR-4662a-3p
- hsa-miR-4677-5p
- hsa-miR-4695-5p
- hsa-miR-4711-3p
- hsa-miR-4722-5p
- hsa-miR-4728-5p
- hsa-miR-4753-3p
- hsa-miR-483-3p
- hsa-miR-485-5p
- hsa-miR-5011-5p
- hsa-miR-505-3p
- hsa-miR-539-5p
- hsa-miR-544a
- hsa-miR-567
- hsa-miR-574-5p
- hsa-miR-576-5p
- hsa-miR-603
- hsa-miR-6078
- hsa-miR-6086
- hsa-miR-6134
- hsa-miR-6165
- hsa-miR-6499-3p
- hsa-miR-6513-5p
- hsa-miR-6514-3p
- hsa-miR-6516-5p
- hsa-miR-665
- hsa-miR-6720-3p
- hsa-miR-6739-3p
- hsa-miR-6765-5p
- hsa-miR-6771-3p
- hsa-miR-6779-5p
- hsa-miR-6780a-5p
- hsa-miR-6785-5p
- hsa-miR-6788-5p
- hsa-miR-6799-5p
- hsa-miR-6811-3p
- hsa-miR-6840-3p
- hsa-miR-6847-3p
- hsa-miR-6851-5p
- hsa-miR-6867-5p
- hsa-miR-6880-5p
- hsa-miR-6883-5p
- hsa-miR-6884-5p
- hsa-miR-7106-5p
- hsa-miR-7156-5p
- hsa-miR-7159-5p
- hsa-miR-7160-5p
- hsa-miR-7847-3p
- hsa-miR-7977
- hsa-miR-887-5p
- hsa-miR-98-5p
